# proteasome core complex, alpha-subunit complex

Organism: Homo sapiens
Source: Gene Ontology annotations
Aspect: cellular component
Evidence codes: IBA biological aspect of ancestor; IDA direct assay; IEA electronic annotation; ISS sequence or structural similarity; TAS traceable author statement

The proteasome core subcomplex that constitutes the two outer rings of the proteasome core complex. An example of this component is found in Mus musculus.

Genes annotated directly (4):
- PSMA4 (proteasome 20S subunit alpha 4): part of, IDA PMID:30133132; IEA; ISS; IBA
- PSMA5 (proteasome 20S subunit alpha 5): part of, IDA PMID:30133132; IEA; ISS; IBA
- PSMA6 (proteasome 20S subunit alpha 6): part of, TAS PMID:11917093; IDA PMID:30133132; IDA PMID:9096325; IEA; 2 more
- PSMA7 (proteasome 20S subunit alpha 7): part of, IDA PMID:30133132; IEA; ISS; IBA

Genes annotated directly: part of, IEA; ISS; IBA (4):
- PSMA3 (proteasome 20S subunit alpha 3)
- PSMA1 (proteasome 20S subunit alpha 1)
- PSMA8 (proteasome 20S subunit alpha 8)
- PSMA2 (proteasome 20S subunit alpha 2)

Identifier: GO:0019773
Parent terms: is a intracellular protein-containing complex; part of proteasome core complex
